Vamp3
Mus musculus, miEAA, miRTarBase mature

microRNAs (16):
- mmu-miR-9-5p
- mmu-miR-181a-5p
- mmu-miR-10a-5p
- mmu-miR-292a-5p
- mmu-miR-340-5p
- mmu-miR-804
- mmu-miR-10b-5p
- mmu-miR-665-3p
- mmu-miR-1195
- mmu-miR-339-5p
- mmu-miR-709
- mmu-miR-124-3p
- mmu-miR-290a-5p
- mmu-miR-5135
- mmu-miR-3089-5p
- mmu-miR-298-5p
